Organism: Homo sapiens
Source: DSigDB
Evidence: PubChem bioassay activity

Targets (4):
- ABCB1 (ATP binding cassette subfamily B member 1)
- AHR (aryl hydrocarbon receptor): AhR Potency (uM) 0.573193 uM; AhR Potency (uM) 7.94208 uM; Potency 13.3332 uM; AhR Potency (uM) 27.3893 uM
- CYP1A2 (cytochrome P450 family 1 subfamily A member 2)
- CYP3A4 (cytochrome P450 family 3 subfamily A member 4): Potency 3.9811 uM; Potency 15.8489 uM

Compound: isoniazid
